mismatch repair cancer syndrome
Xenopus tropicalis, Alliance of Genome Resources disease annotations

A syndrome characterized by predisposition for development of a broad spectrum of malignancies during childhood, including mainly brain, hematological and gastrointestinal cancers that has material basis in homozygous or compound heterozygous mutation in the mismatch repair genes MLH1, MSH2, MSH6, or PMS2 on chromosomes 3p22.2, 2p21-p16, 2p16.3, and 7p22.1, respectively.

Identifier: DOID:0112182
Synonyms: childhood cancer syndrome; CMMRDS; CMMR-D syndrome; CNS tumors with Familial polyposis of the colon; CONSTITUTIONAL MISMATCH REPAIR DEFICIENCY SYNDROME; mismatch repair cancer syndromes
Parent terms: is a autosomal recessive disease; is a Hereditary Neoplastic Syndromes; is a Brain Neoplasms; is a Colorectal Neoplasms
Evidence codes: IEA electronic annotation

Associated genes (12):
- slc22a6 (solute carrier family 22 (organic anion transporter), member 6): implicated via orthology, IEA based on SLC22A9 (Hsa)
- tp53 (tumor protein p53): implicated via orthology, IEA based on TP53 (Hsa)
- tgfbr2 (transforming growth factor beta receptor 2): implicated via orthology, IEA based on TGFBR2 (Hsa)
- msh6 (mutS homolog 6): implicated via orthology, IEA based on MSH6 (Hsa), MSH6 (Sce)
- aste1 (asteroid homolog 1): implicated via orthology, IEA based on ASTE1 (Hsa)
- mlh1 (mutL homolog 1): implicated via orthology, IEA based on MLH1 (Hsa)
- pole (polymerase (DNA directed), epsilon, catalytic subunit): implicated via orthology, IEA based on POLE (Hsa)
- tfdp1 (transcription factor Dp-1): implicated via orthology, IEA based on TFDP1 (Hsa)
- pms2 (PMS1 homolog 2, mismatch repair system component): implicated via orthology, IEA based on PMS2 (Hsa)
- rnaset2 (ribonuclease T2): implicated via orthology, IEA based on RNASET2 (Hsa)
- taf1b (TATA-box binding protein associated factor, RNA polymerase I, B): implicated via orthology, IEA based on TAF1B (Hsa)
- msh2 (mutS homolog 2): implicated via orthology, IEA based on MSH2 (Hsa)
